Organism: Homo sapiens
Source: ENCORI (starBase), predicted sites supported by Argonaute CLIP-seq

Targets (1257):
AASDHPPT, ABCC1, ABCE1, ABCF2, ABHD17C, ABHD2, ABHD4, ABI2, ABL2, ABLIM1, AC118553.2, ACADVL, ACBD3, ACER3, ACP1, ACSL3, ACTB, ACTG1, ACTR3, ACVR1B, ACVR2B, ACVRL1, ADA2, ADAMTS1, ADAR,
ADCY1, ADCY2, ADCY6, ADGRG1, ADGRL2, ADIPOR2, ADO, AFF1, AFF4, AGO1, AGO3, AGPAT3, AGT, AHCYL1, AHNAK, AIMP2, AKAP1, AKAP11, AKAP6, AKIRIN2, AKR1B1, AL135905.2, AL445524.2, ALDH18A1, ALDH1B1,
ALG11, ALG2, ALG3, AMD1, AMER1, AMMECR1L, AMOT, AMOTL2, ANGPTL2, ANKFY1, ANKRD10, ANKRD52, ANKS1B, ANO7, ANP32B, ANTXR1, AP000295.1, AP001931.2, AP1B1, AP1S1, AP2B1, AP2M1, AP3M1, AP3S2, API5,
APLN, APLP2, APP, APPL1, APPL2, ARCN1, AREL1, ARF3, ARF6, ARFRP1, ARHGAP18, ARHGAP21, ARHGAP32, ARHGAP5, ARHGEF7, ARHGEF9, ARID1A, ARID4B, ARIH1, ARL2BP, ARL4C, ARL6IP5, ARMCX5-GPRASP2, ARPC4, ARPC5,
ARPIN-AP3S2, ARRDC4, ARSB, ARSK, ASAP2, ASB13, ASXL1, ATG13, ATG14, ATOSA, ATP11B, ATP2A2, ATP2B4, ATP5F1A, ATP5F1C, ATP5PF, ATP6V0D1, ATP6V0E2, ATP6V1E1, ATP9A, ATRAID, ATRN, ATRX, ATXN2L, AXIN2,
AZIN1, B3GNT5, B4GALT1, B4GALT5, BAHCC1, BANF1, BAP1, BAZ2A, BCL2, BCR, BET1, BICRAL, BLOC1S5, BLOC1S5-TXNDC5, BLTP3A, BLTP3B, BMP2, BMPR2, BNC2, BNIP2, BRD3, BRD4, BRD8, BRPF3, BTRC,
BUB3, C10orf88, C2orf68, C6orf62, C6orf89, C9orf40, CABLES2, CADM2, CADPS, CALCOCO2, CALM1, CAMK2A, CAMK2N1, CANX, CAPNS1, CAPZA2, CASC3, CASK, CBX6, CCDC117, CCDC124, CCDC97, CCNC, CCND2, CCNL2,
CCT2, CCT4, CD151, CD200, CD37, CD44, CD46, CD47, CD93, CD99L2, CDC25A, CDC42SE2, CDC50A, CDC50B, CDCA5, CDCA8, CDH5, CDH6, CDH9, CDK12, CDK14, CDK18, CDK6, CDKN1A, CDKN1B,
CEMIP2, CEP170B, CEP57, CEP85, CERS2, CFL1, CFL2, CHD6, CHD9, CHML, CHPF, CHST12, CHST3, CHTF8, CISD1, CKAP4, CLCN5, CLDND1, CLIP1, CLNS1A, CLOCK, CMC2, CMTM4, CNIH1, CNN3,
CNNM3, CNOT1, CNOT6, COL12A1, COL3A1, COLGALT1, COPS5, COPS7A, COPS7B, COPS8, COPZ1, CORO2B, CPD, CPSF2, CPTP, CRAMP1, CREB3L2, CREB5, CREBL2, CREG1, CRIM1, CRKL, CRLF3, CRTC3, CRYBG3,
CSDE1, CSNK1G1, CSRNP1, CSRNP2, CSTF1, CSTF3, CTDSP2, CTNNB1, CTNND1, CTSB, CTTNBP2NL, CUL3, CX3CL1, CXCL14, CYB561, CYB5B, CYBB, CYFIP1, CYP1B1, CYP27B1, CYP2U1, CYP4V2, CYP51A1, DAZAP1, DBI,
DBNDD1, DCAF12, DCAF7, DCAF8, DCBLD2, DCK, DCTN5, DDB1, DDI2, DDX17, DDX21, DDX23, DENND11, DERPC, DESI2, DHX33, DHX40, DIAPH1, DICER1, DIS3, DIXDC1, DLAT, DLG3, DMXL2, DNAJB14,
DNAJB4, DNAJB9, DNAJC24, DNASE1L1, DNM3, DOCK4, DOCK5, DOT1L, DPF2, DPH1, DPP8, DPY19L1, DPYSL2, DR1, DRAM1, DRG2, DSC2, DUS4L-BCAP29, DUSP16, DUSP7, DVL2, DVL3, DYNC1LI2, DYRK2, E2F3,
E2F7, EARS2, EBF1, EBPL, ECH1, EEF2K, EFNB1, EFR3A, EGLN1, EHD2, EHD3, EHF, EI24, EIF1AX, EIF2AK1, EIF2S1, EIF4EBP2, EIF4G2, EIF4H, ELAVL1, ELK3, ELL2, ELMO1, EMC10, EMSY,
ENDOD1, ENPP4, EP400, EPB41L4B, EPHA4, EPM2AIP1, ERAL1, ERC1, ERCC6, ERGIC1, ERGIC2, ERLIN2, ERO1A, ESR1, ESYT1, ESYT2, ETF1, EXOC8, EXTL3, FAM114A1, FAM168B, FAM171B, FAM222B, FAM234B, FAM89A,
FAM8A1, FAM91A1, FANCF, FBLN5, FBN2, FBXL16, FBXO21, FBXO28, FBXO33, FBXO34, FCF1, FERMT2, FGD6, FHIP2A, FHL2, FKBP5, FKBP8, FMNL2, FMNL3, FNBP1, FNBP1L, FNBP4, FNIP1, FOXC1, FOXK1,
FOXO3, FOXP1, FRMD6, FRMD8, FRS2, FTO, FUBP3, G3BP1, GABRB2, GALNT2, GAN, GAR1, GARNL3, GAS1, GATA2, GATA3, GBF1, GEMIN7, GET1, GFAP, GIMAP6, GIT1, GJA1, GJC1, GLIS3,
GLUL, GMFB, GNA13, GNAQ, GNAS, GNB4, GNG12, GNL3L, GNS, GOLGA4, GOLGB1, GOLIM4, GOLPH3, GOT2, GPC4, GPD1L, GPR107, GPR180, GPRASP3, GPX3, GRB7, GRSF1, GRWD1, GSE1, GSK3B,
GXYLT1, H1-0, H2AZ2, HACD2, HACD3, HACE1, HCFC2, HDAC2, HDGFL3, HECA, HECTD2, HECTD3, HELZ, HID1, HIF1A, HIF1AN, HIGD1A, HIP1, HIPK3, HMBS, HMGCR, HNRNPA1, HNRNPUL1, HOXA10, HOXD1,
HP1BP3, HS3ST3B1, HSBP1, HSPA13, HTD2, HYCC1, IBA57, IFNAR2, IFNLR1, IGF1R, IGF2BP1, IGF2BP2, IGF2BP3, IGF2R, IGFBP5, IKBIP, ILF3, IMPACT, INO80D, INPP5B, INPP5D, INPPL1, IPO5, IQGAP1, IRF2BP2,
ISCA1, ISG20L2, IST1, ITGA3, ITGA6, ITGAV, ITGB8, ITPRIP, ITPRIPL2, ITSN1, JDP2, JPT2, JRK, KANK1, KAT6A, KATNAL1, KBTBD6, KBTBD8, KCNMA1, KCTD12, KCTD15, KCTD21, KCTD3, KDM2A, KDM5A,
KDM5C, KDM6A, KDM7A, KIAA0930, KIAA1586, KIF1B, KIF3A, KIF3C, KLF6, KLF7, KLHL15, KLHL21, KLHL28, KLHL31, KLHL42, KMT2A, KMT2C, KMT2D, KMT2E, KPNA3, KPNA4, KPNA6, L3MBTL2, LAMC1, LAMP2,
LARP4B, LARS2, LASP1, LDLRAD3, LDLRAD4, LDOC1, LEF1, LHFPL2, LIFR, LIN28B, LIX1L, LMBR1, LONRF1, LONRF2, LPGAT1, LPIN2, LRRC47, LRRC58, LSM12, LZTFL1, LZTS3, M6PR, MACIR, MAGEE1, MAN1A1,
MAP3K1, MAP3K21, MAP3K3, MAP3K9, MAP4, MAP4K4, MAPK1, MAPK3, MAPK8, MARCKSL1, MAST4, MAT2A, MATCAP2, MBD2, MBNL2, MBTPS2, MCC, MCL1, MCM3, MDH2, MECP2, MED13L, MED19, MED24, MED26,
MED4, MEF2A, MEF2D, METAP2, METTL1, MEX3C, MFN1, MFSD12, MGAT4A, MGST3, MIB1, MIER3, MIMS1, MINDY2, MKLN1, MLEC, MLLT1, MLXIP, MME, MMGT1, MPV17, MPZL1, MRC1, MRPL19, MRPL49,
MRPS21, MSL1, MSMO1, MTA2, MTCH1, MTCL2, MTDH, MTF1, MTG1, MTPN, MTR, MYADM, MYCBP, MYEF2, MYH9, MYL12B, MYLK, MYO1C, MYO5A, MYSM1, N4BP2L2, NAA15, NAGA, NALF2, NCAM1,
NCEH1, NCOA2, NCOA3, NDFIP1, NDUFC2, NEBL, NEFL, NEK7, NEMF, NETO2, NFAT5, NFIB, NFIL3, NFIX, NHP2, NHSL3, NKAIN1, NKIRAS2, NKTR, NLGN4Y, NMD3, NMRK2, NMT1, NOG, NOL12,
NOL4L, NONO, NOS3, NOTCH2, NPHP3, NPNT, NR2C2, NR2F2, NREP, NRIP1, NRP1, NSD2, NSG2, NTRK2, NUCKS1, NUDT11, NUFIP2, NUP153, NUP210, NUP43, NUP50, NUS1, NXT2, OAS2, OGA,
OGT, ONECUT2, OSBPL10, OSBPL8, OTUD4, OVCA2, P3H2, P4HTM, PAAF1, PADI2, PAG1, PALM2AKAP2, PALS1, PAQR6, PARD6B, PBRM1, PBX1, PCDH8, PCDH9, PDE4D, PDIA3, PDLIM5, PDP1, PDPK1, PDPN,
PDPR, PDS5A, PDXK, PDZD8, PEBP1, PEG10, PFKFB4, PFKM, PFN2, PGRMC2, PHACTR2, PHLDA2, PI15, PIGK, PIK3C2A, PIK3R1, PIK3R3, PIM2, PIP4P1, PIP5K1A, PITPNA, PITPNB, PKD1, PKD2, PKM,
PKN2, PLA2G4F, PLAG1, PLAGL2, PLAU, PLEKHA1, PLXNA2, PLXND1, PNKD, PNMA1, POFUT1, POGK, POLR1F, POLR2C, POLR2M, POLR3D, POM121, PPARA, PPARG, PPIF, PPM1F, PPP1CB, PPP1CC, PPP1R13B, PPP1R15B,
PPP1R2, PPP2CA, PPP2R2C, PPP3CA, PPP6C, PRAG1, PRDM2, PRDM4, PRELID3B, PRKAA2, PRKAB2, PRKACB, PRKAR1A, PRKCA, PRKCE, PRKD3, PROX1, PRP4K, PRPF38A, PRPSAP1, PRRC2C, PRTG, PSMB2, PSME4, PSMF1,
PSRC1, PTBP1, PTBP3, PTDSS1, PTEN, PTK2, PTP4A1, PTPN4, PTPRJ, PTPRN, PTTG1IP, PUM2, PURB, QKI, QSOX2, R3HDM1, RAB14, RAB22A, RAB29, RAB35, RAB39B, RAB3A, RAB5B, RACGAP1, RAD21,
RAN, RAP2B, RAPGEF2, RAPGEF5, RAPH1, RARA, RASA1, RBBP4, RBFOX1, RBFOX2, RBM17, RBM3, RBM33, RBMX, RBX1, RCAN1, RCBTB1, RCC2, RCOR1, RDH10, RDH11, RDX, RER1, RERE, REV3L,
RFWD3, RGMB, RHOA, RHOBTB3, RHOG, RHOJ, RHOU, RIC8A, RIMKLB, RIMOC1, RLIG1, RLIM, RNF11, RNF125, RNF138, RNF149, RNF169, RNF19A, RNF213, RNF217, RNF26, RNF4, RNF41, RNMT, RO60,
ROBO1, ROCK1, ROR2, RPL13, RPL13A, RPLP0, RPP14, RPRD1A, RPS6KA2, RPS6KA3, RPS6KA5, RPS6KB2, RRAGC, RRBP1, RREB1, RRM2, RRP15, RSF1, RTF1, RTL6, RTL8B, RTL8C, RTN3, RUBCN, RUFY3,
RXRA, RYBP, SACS, SALL1, SAP130, SAP30BP, SASH1, SAV1, SBK1, SCAMP1, SCLY, SCN1A, SCN2A, SCN7A, SCRN1, SCYL2, SDC4, SDCBP, SEC22C, SEC24D, SEC31A, SEC61A1, SEH1L, SELENOI, SELENON,
SELENOT, SELENOW, SEMA4B, SENP3, SENP6, SEPTIN2, SEPTIN7, SEPTIN8, SERBP1, SERINC1, SERP1, SERPINE2, SERTAD2, SESN2, SETD5, SETD7, SF1, SFRP1, SFXN1, SGK1, SGTA, SH3BP4, SH3PXD2A, SH3PXD2B, SHOC2,
SIDT1, SIGMAR1, SIK1, SIKE1, SKA2, SKIL, SKP1, SLC10A3, SLC16A1, SLC1A2, SLC1A5, SLC24A3, SLC25A44, SLC25A5, SLC29A1, SLC2A1, SLC30A1, SLC31A1, SLC35A3, SLC35A4, SLC35B4, SLC35D2, SLC35E1, SLC38A1, SLC38A2,
SLC39A14, SLC39A6, SLC41A1, SLC44A2, SLC45A3, SLC5A3, SLC6A1, SLC6A6, SLC71A1, SLC7A1, SLC7A2, SLC7A5, SLF2, SMAD5, SMARCA1, SMARCAD1, SMARCD1, SMG5, SMG6, SMG7, SMIM15, SMURF1, SNN, SNX1, SNX17,
SNX19, SNX2, SNX30, SNX5, SNX9, SOAT1, SP1, SPARC, SPATS2, SPATS2L, SPCS1, SPCS3, SPIN1, SPOP, SPOPL, SPRTN, SPRY4, SPRYD3, SPTSSB, SQSTM1, SREK1, SRSF2, SRSF6, SS18L1, SSH2,
SSR1, STARD7, STC1, STC2, STIM2, STK35, STON1, STON2, STRADB, STRBP, STRN, STX16, STXBP4, STXBP5L, SUCLG2, SUCO, SURF4, SUSD6, SYDE1, SYNCRIP, SYNM, SYNPO, TACC1, TADA1, TAF6,
TAF7, TANC1, TAOK1, TAOK3, TBC1D10B, TBC1D4, TBCEL, TBL1XR1, TBX3, TCF4, TENT4A, TENT5C, TET2, TET3, TFAM, TFPI2, TFRC, TGFBR1, TGFBR3, TGIF2, TGOLN2, THEM6, THUMPD1, TICRR, TIMELESS,
TIMM17B, TLK1, TM9SF2, TM9SF3, TMCC1, TMED10, TMED5, TMEM129, TMEM131, TMEM164, TMEM167A, TMEM170B, TMEM230, TMEM245, TMEM254, TMEM268, TMEM33, TMEM68, TMF1, TMOD2, TMPO, TMPPE, TMT1A, TMX2, TMX3,
TNFRSF10D, TNKS2, TNPO1, TNRC6A, TOP1, TP53INP1, TPD52, TPGS2, TPM4, TPP1, TPPP, TRAF6, TRAFD1, TRAK1, TRAM2, TRAPPC1, TRAPPC10, TRIM14, TRIM44, TRIM62, TRIT1, TRPS1, TSC1, TSC22D2, TSKU,
TSLIG3B, TSN, TSPAN13, TSPAN14, TSPAN15, TSPAN9, TSTD2, TTC9C, TUB, TUBA1A, TUBD1, TVP23B, TXLNA, TXN, TXNDC5, TYMS, TYW3, U2AF1, U2SURP, UBA2, UBE2E2, UBE2F-SCLY, UBE2G1, UBE2H, UBE2K,
UBE2Q2, UBFD1, UBN1, UBN2, UBP1, UBQLN1, UBTD2, UBXN7, UCK2, UGGT1, UHMK1, UMAD1, UNG, URM1, USP34, USP42, USP53, UTP14C, VAPB, VCPKMT, VDAC3, VEGFA, VEZT, VKORC1L1, VMA12,
VMP1, VPS39, VRK3, VTA1, WARS1, WASF2, WBP2, WDR26, WDR6, WDR89, WEE1, WIPF2, WIPI2, WNK1, WNT5A, WNT7B, WSB2, WWP2, XBP1, XPC, XPOT, XPR1, XRCC5, YAP1, YIPF6,
YTHDF3, YWHAB, YWHAG, YWHAQ, Z83844.1, ZBTB10, ZBTB11, ZBTB18, ZBTB20, ZBTB24, ZBTB33, ZBTB34, ZBTB4, ZBTB43, ZBTB44, ZBTB5, ZC3H12C, ZC3H14, ZCCHC2, ZDHHC17, ZDHHC7, ZDHHC9, ZFP1, ZFP36, ZFP36L1,
ZFYVE16, ZFYVE26, ZHX1, ZHX3, ZMAT3, ZMYM3, ZMYM4, ZNF106, ZNF138, ZNF207, ZNF264, ZNF273, ZNF280D, ZNF292, ZNF3, ZNF317, ZNF346, ZNF398, ZNF43, ZNF445, ZNF518A, ZNF561, ZNF566, ZNF614, ZNF618,
ZNF627, ZNF644, ZNF681, ZNF740, ZNF772, ZNF91, ZYG11B

microRNA: hsa-miR-582-3p
